# positive regulation of mrna catabolic process

Organism: Homo sapiens
Source: Harmonizome dataset GO Biological Process Annotations 2015
Set type: biological process

Any process that increases the rate, frequency, or extent of a mRNA catabolic process, the chemical reactions and pathways resulting in the breakdown of RNA, ribonucleic acid, one of the two main type of nucleic acid, consisting of a long, unbranched macromolecule formed from ribonucleotides joined in 3',5'-phosphodiester linkage. (Gene Ontology, GO_0061014)

Genes (19):
ZFP36, ZFP36L2, CPEB3, NANOS3, NANOS2, GTPBP1, ZC3HAV1, BTG2, TNRC6C, CNOT1, TOB1, TNRC6B, PNPT1, PABPC1, NANOS1, CNOT7, AGO2, POLR2G, CNOT8

Link: http://amigo.geneontology.org/amigo/term/GO:0061014
